Organism: Homo sapiens
Source: MSigDB 2026.2.Hs, GO biological process

Members (76):
AHI1, ANGPT1, ANKRD13A, ANKRD13B, ANKRD13D, ANXA2, AP2M1, APELA, APLN, APLNR, APP, ARAP1, ARC, ARF1, ARRB1, ARRB2, ATAD1, ATXN2, CD63, DKK1, DLG4, DRD2, DRD4, DTNBP1, EFNB2,
EGF, FLOT1, FMR1, GREM1, GSG1L, HAMP, HIP1, HPCA, INSR, IQSEC1, IQSEC2, IQSEC3, ITGB3, LPAR1, LRPAP1, MAGI2, MDM2, MIR199A1, MKLN1, MTMR2, NCDN, NECAB2, NRG1, NTF3, NUMB,
OPHN1, PCSK9, PICK1, PIP5K1C, PLCG2, PPP3R1, RABEP1, RALA, RIN3, RNF216, RSPO1, SDCBP, SELE, SFRP4, SUSD4, SYK, SYT17, TAMALIN, TBC1D5, UBQLN2, USP46, USP6, VAC14, VEGFA, WDR54,
WNT3A

Gene set: GOBP_REGULATION_OF_RECEPTOR_INTERNALIZATION
regulation of receptor internalization
Exact source: GO:0002090
